Organism: Homo sapiens
Source: ChEA3 tissue library, pancreas
Content: genes co-expressed with the factor in samples of this tissue

Co-expressed genes (300):
MRPL10, POLR2E, LSM4, MRPL12, PAFAH1B3, BCKDK, IMP4, GALK1, ARL6IP6, MRPS26, CDCA4, ISOC2, PPP1CA, KIF22, MRPL38, CLPP, NME4, NT5C3B, CHCHD6, SNAPC2, TFPT, PRPF31, GPKOW, MRPL28, PDRG1,
GRHPR, CSNK2B, FAHD2B, TSEN34, ABT1, BABAM1, DTYMK, DCTPP1, CD320, NAA10, MRPL11, EOLA2, LSM2, PRMT1, UBE2E2, YDJC, THAP8, NSUN5, BCL2L12, MRPL37, STOML2, MRPL4, TNNT1, GGH, NME2,
PPP4C, TFB1M, RNASEH2A, RAC3, RPP25L, SLX9, AP3S1, ADISSP, MAD2L2, RAE1, NELFE, RITA1, SERTAD3, CENPH, UBE2I, AGBL5, RNF5, PFN1, RMI2, MRPS24, MRPL2, UBAC1, PUSL1, EXOSC4, EIF4EBP1,
CCDC51, JPT1, MRPS7, RFXANK, PRELID1, MRPS18A, MTFP1, SGO1, POLD2, TMEM11, NOB1, CCNE1, NTHL1, MIS18A, NOSIP, DCUN1D5, LMAN2, HSPBP1, RNF26, TIMCC, PSMA7, AP2S1, TUBG1, RAD51, BIRC5,
FBXW9, CCDC124, TBP, COPS6, MRPS2, WDR18, ZDHHC12, MRPL43, SLC25A11, C4orf46, TIMM17B, PDCD2L, PSRC1, PRCC, TWF2, POLR1H, NXT1, DSN1, DGCR6L, HMBS, CUEDC2, TBCB, RPS5, TMEM187, MRGBP,
UBL7, NUDT1, RPL8, RPUSD3, DDA1, TEDC2, HDHD5, COA4, MRPS34, CDPF1, THOC3, ACOT7, FARSA, POP7, MLST8, GGCT, RNF2P1, CFAP298, PRPSAP1, RUVBL2, ELAVL1, CCNA2, TLCD1, KPNA2, CTSV,
ITPA, NTMT1, MGME1, MRPS6, STRA13, PUF60, FUOM, ADRM1, RANBP1, MVB12A, TMEM237, CDK5, EIF3G, TMEM191A, EME1, PYCR1, CIB2, CDCA7L, MOSPD3, GCAT, MAD2L1, SRSF7, RAB34, RAD54L, CASTOR1,
UNG, BLVRA, YIF1B, CDC20, NR2C2AP, NCAPH, CSTF2, RPL18A, C19orf48P, NHP2, TRAIP, UBE2T, PLIN3, SNRPB, ZFPL1, CCDC22, TXN2, RFC5, RPS15, MPG, CENPA, RIBC2, PLK1, RNPS1, APRT,
IGFLR1, RHNO1, SNX5, THAP4, TK1, NDUFS8, SLC25A6, AHCY, NUTF2, ARMC7, ERAL1, EXOSC3, ADA, ALG3, RFC2, RAD54B, MRM2, CDK4, MRPS15, FIBP, WRAP53, CENPV, NSDHL, AURKB, RBM42,
PMM1, AURKAIP1, PIH1D1, POC1A, MRPS12, THAP3, FAM174C, FADD, SIGMAR1, STMN1, PGAM1, ECHS1, AIP, HOXB7, TUFM, ACOT8, RPL29, TMED1, FANCG, SUMO2, FTSJ1, CKAP2L, CDK1, CHMP6, POLE4,
BZW2, HROB, DCXR, TMEM147, SNRPC, TMEM14C, DCPS, RNF113A, ITGB1BP1, RPUSD4, TOP1MT, TPGS2, NUSAP1, SLC25A5, RBFA, SRM, CDK2AP2, SAMM50, UQCRC1, KIF2C, DLK2, SNRPA1, METTL27, SSNA1, MTX1,
CDC25A, THAP11, DDT, C9orf40, ETV2, PPAN, AUNIP, SCAMP3, CDC25C, HTRA2, ATPAF2, SMS, RPL18, H2AX, TACO1, BANF1, WDR54, RALY, TMEM141, TMEM177, CTNNBL1, FDXR, EXOSC5, ZNRD2, PCOLCE2

Transcription factor: ZNF581 (zinc finger protein 581)
